Organism: Homo sapiens
Source: Harmonizome dataset GWASdb SNP-Phenotype Associations
Set type: phenotype
Association: gene-phenotype associations by manual GWAS curation
Measurement: genetic association by data aggregation from genome-wide association and other genetic association studies

Genes (25):
- CLEC12B (C-type lectin domain family 12 member B)
- STK32B (serine/threonine kinase 32B)
- STAT6 (signal transducer and activator of transcription 6)
- PPP3CA (protein phosphatase 3 catalytic subunit alpha)
- SETBP1 (SET binding protein 1)
- METTL4 (methyltransferase 4, N6-adenosine)
- PARVG (parvin gamma)
- BSX (brain specific homeobox)
- ADISSP (adipose secreted signaling protein)
- SCNN1A (sodium channel epithelial 1 subunit alpha)
- LOC100505718
- ELP3 (elongator acetyltransferase complex subunit 3)
- WDR64 (WD repeat domain 64)
- CHURC1 (churchill domain containing 1)
- ABCC9 (ATP binding cassette subfamily C member 9)
- LRRC4C (leucine rich repeat containing 4C)
- TRIM58 (tripartite motif containing 58)
- GLIS1 (GLIS family zinc finger 1)
- HYDIN (HYDIN axonemal central pair apparatus protein)
- PCNT (pericentrin)
- RANBP9 (RAN binding protein 9)
- LRRTM1 (leucine rich repeat transmembrane neuronal 1)
- PDE1A (phosphodiesterase 1A)
- WDFY2 (WD repeat and FYVE domain containing 2)
- KDM4C (lysine demethylase 4C)

Set: paresthesia
Abnormal sensations such as tingling, pricking, or numbness of the skin with no apparent physical cause. (Human Phenotype Ontology, HP_0003401)
Link: http://jjwanglab.org/gwasdb/gwasdb2/gwasdb2/go_trait/HP:0003401
